Gene list: Kelch-type beta propeller
Species: Homo sapiens
Database: Harmonizome dataset InterPro Predicted Protein Domain Annotations
Link: https://www.ebi.ac.uk/interpro/entry/IPR015915
Set type: protein domain
Association: protein-protein domain associations by sequence similarity to domain signatures
Measurement: association by computational motif search

Genes (48):
- ATRN (attractin)
- ATRNL1 (attractin like 1)
- ENC1 (ectodermal-neural cortex 1)
- FBXO42 (F-box protein 42)
- GAN (gigaxonin)
- HCFC1 (host cell factor C1)
- HCFC2 (host cell factor C2)
- KBTBD11 (kelch repeat and BTB domain containing 11)
- KBTBD12 (kelch repeat and BTB domain containing 12)
- KBTBD13 (kelch repeat and BTB domain containing 13)
- KBTBD2 (kelch repeat and BTB domain containing 2)
- KBTBD3 (kelch repeat and BTB domain containing 3)
- KBTBD4 (kelch repeat and BTB domain containing 4)
- KBTBD6 (kelch repeat and BTB domain containing 6)
- KBTBD7 (kelch repeat and BTB domain containing 7)
- KBTBD8 (kelch repeat and BTB domain containing 8)
- KLHDC1 (kelch domain containing 1)
- KLHDC10 (kelch domain containing 10)
- KLHDC2 (kelch domain containing 2)
- KLHDC3 (kelch domain containing 3)
- KLHDC4 (kelch domain containing 4)
- KLHDC7A (kelch domain containing 7A)
- KLHDC7B (kelch domain containing 7B)
- KLHDC8A (kelch domain containing 8A)
- KLHDC8B (kelch domain containing 8B)
- KLHDC9 (kelch domain containing 9)
- KLHL11 (kelch like family member 11)
- KLHL14 (kelch like family member 14)
- KLHL15 (kelch like family member 15)
- KLHL22 (kelch like family member 22)
- KLHL25 (kelch like family member 25)
- KLHL27 (kelch like family member 27)
- KLHL30 (kelch like family member 30)
- KLHL32 (kelch like family member 32)
- KLHL33 (kelch like family member 33)
- KLHL34 (kelch like family member 34)
- KLHL38 (kelch like family member 38)
- KLHL40 (kelch like family member 40)
- KLHL41 (kelch like family member 41)
- KLHL42 (kelch like family member 42)
- KLHL6 (kelch like family member 6)
- KLHL7 (kelch like family member 7)
- LCMT2 (leucine carboxyl methyltransferase 2)
- LZTR1 (leucine zipper like post translational regulator 1)
- MEGF8 (multiple EGF like domains 8)
- MKLN1 (muskelin 1)
- RABEPK (Rab9 effector protein with kelch motifs)
- RAG2 (recombination activating 2)
